# COV644

Organism: Homo sapiens
Source: Enrichr library DepMap CRISPR GeneDependency CellLines 2023
Set type: genes whose CRISPR knockout reduces the fitness of a cancer cell line
Resource: https://depmap.org/

Genes (163):
ALX3, EFR3A, ACSL3, MPRIP, PNISR, MANF, AQP7, MED7, UNC50, LCE1B, FAM50A, EIF5B, RALA, CDH1, CA5A, INTS15, MOG, RFC1, CDC42SE1, SOS1, CACNB3, GAB2, SPTSSA, HEXIM1, PTTG1,
ZNF236, GSDMA, ARHGAP11A, OR10A4, PTBP1, MAEA, LLPH, GOLGA8N, AKR1B15, UBE2H, LGALS9B, CRTC2, GPATCH1, CRK, TADA3, JAZF1, FOXK1, LRRC37A3, COG4, AGAP9, EGFR, POLR3D, ALDOC, COXFA4, RPRD2,
KCTD10, SSX5, MINDY2, KRT18, HK2, CAMLG, MLX, CHML, GOLGA8R, CYFIP1, TCERG1, DPY19L2, S100A11, SPTLC2, LST1, TSPYL5, MALL, LARP4, TNNT2, PI4KB, KRTAP10-9, GJA3, ZC3H13, PYM1, CTNNA1,
LMNA, CWC25, CARM1, RAB7A, HNRNPA1L2, PC, PPARGC1B, CCDC78, LGALS9, AMY2A, FAM25A, EXOC8, DEFB129, CRYGD, AQP12B, NAMPT, YTHDF2, FBXO11, BRK1, ZNRD2, CDC25A, TACC3, ARID2, STRIP1, AP1G1,
SMIM3, TSC22D2, NDE1, KCTD5, ATP5MC2, ENO1, ATMIN, RGP1, KLF5, NCKAP1, STARD7, TNKS, NISCH, POGZ, MARK2, FERMT2, CDK6, TRAPPC13, PARD6B, DDA1, OR10C1, RAB10, EHMT2, IFITM2, ZNF468,
BRCA1, RAB6A, RSPH9, DIDO1, RTN3, KRTAP10-1, RHBDF1, PRAMEF18, MARCHF5, AKIRIN1, KRTAP5-3, ALDH18A1, CNN2, TLN1, UBE2V1, KRTAP4-9, RBM33, YAP1, NUTM2A, CNIH4, AKTIP, CLK2, KRAS, TBC1D10C, RGPD4,
WDR26, MZT2A, INHBE, ASNS, MIX23, RHPN1, CTAGE9, MYRF, OR4S1, TBL1XR1, SQLE, SNRNP48, TOR2A
